channel inhibitor activity
Homo sapiens, Harmonizome dataset GO Molecular Function Annotations 2015

Stops, prevents, or reduces the activity of a channel. A channel catalyzes energy-independent facilitated diffusion, mediated by passage of a solute through a transmembrane aqueous pore or channel. (Gene Ontology, GO_0016248)

Link: http://amigo.geneontology.org/amigo/term/GO:0016248
Set type: molecular function

Genes (36):
KCNMB2 KCNA5 TNNI3 SLC30A1 FKBP1B NEDD4L ITPR1 NEDD4 WNK1 NHERF4 BCL2 PRPF18 CAV3 DDI2 RASA1 CAV1 PCSK9 PHPT1 RACK1 KCNK2 MCUB KCNV1 WNK3 VAMP8 CFTR
FKBP1A STX1A SCN1B VTI1B WNK4 CAMK2D PACSIN3 AMBP ENSA STX7 STX8
